Organism: Homo sapiens
Source: ChIP-Atlas target genes
Method: ChIP-seq peaks within 1 kb of the transcription start site, averaged over public experiments; at most 1,000 genes are listed

Genes ranked by mean peak score (1000):
AHCY HOXC5 CDC20B EIF3C POLR2J2 DHX8 EID2B PAFAH2 SCN1A ANKRD36 GDF5 ANKRD36C ANKRD36B ALG10 B9D1 TLCD1 YARS2 CCR7 TLCD3B ALKBH2 TAFA2 VTA1 NMBR SLC30A5 COL1A1
PLEKHG2 CPNE5 LY6G5C MICB TRAPPC3 NCBP2L VEGFA ALG10B SNRPE HAO2 GPRC5B ASNSD1 ASDURF SCGB1C2 CC2D2A COMTD1 UBE2Q1 NFKBIL1 ATP6V1G2 MRO CCDC124 CATSPERG STAT6 AOC2 PRND
SYS1 DOP1A CDC37 POM121L2 PPRC1 TIPE2 EPHB3 AKAP12 NSG2 RIMKLB TMCC2 BASP1 NPR1 MLF2 AHCYL1 BCL2L1 ZSCAN31 TCTN3 HOXC10 ACSS2 KCNIP2 PLXNB3 CD8A SELENOM SLC12A9
FAM184A ZNF843 OMA1 DAB1 FBXO17 DIP2B DNM2 CASP8 BMP1 NPR2 MYOM3 INSL6 CSMD3 NFILZ TMEM82 SLC14A2 ATXN7L3B ACBD4 HNRNPUL1 MTMR4 DACT3 OXCT1 IRGM NME1-NME2 NME1
FMO4 KIRREL1 MCM10 ATN1 UQCR11 RNF150 AP4E1 PDGFRA PIGV SCN3A ARRDC2 NRTN HAX1 MRPL39 HSD17B14 ARMC12 OLFM1 PCDH1 BDH2 TAP2 MOK VKORC1 SENP3 RHOC BAZ2A
CCDC88C ADAMTSL2 MED23 TPTE2 SSBP1 KMT2B FIGLA LPIN3 PRIM2 MAPK14 HAS2 KCNH1 SNX10 TMTC2 KCND2 ZNF778 PCBD2 C19orf12 TCEA2 CNNM2 IFT38 C12orf57 C1R MAPKAPK3 ASCL5
CEP70 UBA1 FAAP20 PLXNA2 DPYSL3 POLQ FXYD3 MTO1 SF3A3 OSBP2 TMPRSS7 PPP6R2 PTK6 PLK2 SH3RF3 SGK1 MICA GRIK4 PRRC2C PDRG1 STK17A EFHD1 RAB27A PRAC2 ELF3
RGPD8 RGPD5 NFAM1 ARHGEF17 MAP3K5 RND2 UPK2 DTX4 GTF2H2C_2 GTF2H2C ADRA2A MED13 BCO2 VSTM2B FES OPN5 KCNE1 EFNB1 PPM1J TAGAP LRP5L NES DLG3 PVRIG HTR1E
TTC1 RRP9 PARP3 CLUL1 ZC3H10 ZNF185 CDKL4 PSMD9 HPD TIMM44 SDCBP2 PDIA6 SLC26A5 LRIG2 IFT46 TTLL1 LINGO1 MRPL38 HOXB5 CCDC85A PEX5 RAB13 SCN2A MAFB PSMD3
FNTB SLC36A1 B4GALT4 ISCU FLRT3 ZSWIM7 TTC19 ANTXR1 ZNF865 MEGF10 OPTN CCDC3 PCDHGA11 PCOTH MIPEP AHCYL2 WRAP53 TP53 EPHB6 KAT5 ZPBP SCAF11 GLI1 DLX2 PMPCB
ZBTB45 RNF43 FEM1A SULF2 RND1 ATP5MC2 ZNHIT2 DNAAF2 SLC2A4 OLFML3 PCDHB14 CAMK2D ITGB5 ATP8B3 NEK1 NKAIN2 FAM220A APOB AIPL1 DUSP13B SH3KBP1 STYK1 SEC31B PCDHB13 TFE3
CRABP2 ARTN POLR3B SHOC1 KCNA2 SCRN2 TSFM CFAP77 RBM4B TOR2A POLR3E NTRK1 C3orf49 MEGF8 IMP3 CST9 CIMIP5 CPED1 RAD52 FBXO16 PCDHA11 EPHB1 GASK1B GAD1 TSHR
RFX7 TMEM95 CNEP1R1 TFAP2A TSLIG3C ATG16L1 SEMA3B ZBTB20 INPP5K ADRM1 FNDC5 C20orf203 PLCB1 DST COIL RAC3 CFAP276 CASP10 STK32B NEK5 ZNF219 BUB1B-PAK6 SCARA5 CARMIL1 PCP4
DIPK1A RNF224 RET PRPF4 CDC26 SNX18 SLC24A1 INTS14 PCDHB15 FLVCR2 SPG11 CATSPERZ FGF18 TNFRSF21 GINS4 CHRNE STUM RGMA TPH2 TIMM22 CEP85 MYO7A ZNF221 POLR3A SEMA5B
PCDHA1 MCIDAS NDST3 TYSND1 LIX1 ATP2C1 PRDM8 NOL6 EPB41L4B ZNF354A XXYLT1 GNAS MYOF C1QBP GTF2H2 PGCKA1 PAGR1 HTR1A SPOCD1 PRICKLE4 FRS3 CCDC171 IFI16 STAG1 DYRK3
LINC02907 PPARD SLC16A3 GRIN2A GH1 PELO ITGA1 PARL GATAD1 DHX16 EIF4E3 BCL11B IL17RD ADPGK ANXA2R SUFU SPNS1 CEBPD ACTR1A NPY1R SPATA20 KCTD14 CCDC175 PUM2 UNC45A
LGR6 KPTN ZNF20 SLC60A2 ADRA1D TTC31 CCDC142 PCDHB2 NAA50 TSC22D1 IGF2 CILK1 TINF2 INKA1 LRP11 A2ML1 MAP4K5 ATL1 SLC9A7 NR6A1 SLC25A1 LYSMD3 BCL6B AGO2 COL1A2
TAF1C PDK2 NUDT4B CABP1 SCAI TOR1AIP2 AADAT SPART ZNF491 SLC29A3 SELL P4HA1 SARS2 MRPS12 EIF3F MED21 TRIB1 DDX18 PIK3CA HEXIM1 PCDHGB5 MAN2C1 CALHM5 CAMLG INPP4B
EDN1 HSD3B7 DENR EPHA4 CDH12 SUOX CNPY1 VSTM2L TMEM74B AQP7 CHD1L RPEL1 GET1 NRG1 EPPIN-WFDC6 EPPIN PPIP5K1 MTF1 TMEM51 TTC39A MAML2 MGRN1 CD300LG FITM2 EFNB2
MBTPS2 WASF1 RPS4X LOC101928764 MAN2A1 HAPLN3 FKBP7 RTN4RL1 FDXACB1 CFAP68 RBM19 PIGC RBM17 NBPF14 CCNB3 PRSS48 TMC7 MYCN PINX1 PCDHGB1 TPM1 SPATA6L PLPP6 GRM4 SIK2
PPP1R3B LGI4 FAM177B ARFGAP2 ELMO1 SUDS3 RNF215 RBIS ARG2 STAG2 IGSF10 ANKRD2 HERC5 SLC11A2 RPP30 FBXL19 TEX55 IGSF11 PCDHB11 PCDHB7 MTA3 LARGE1 ERLIN2 INSRR ADAMTS17
ACADVL FGF8 MED11 MET RGPD6 EPC1 TTC34 NABP2 TCAF2 STIM1 HINT3 WNT8A UBE2G1 PDZD9 CCNI2 CAMTA1 DMKN RERG NBPF19 RSPO2 PCDHGA1 IGFBP3 GRM8 ADGRG7 PCDHB10
TRIM15 FOXA1 IL27RA CPVL TLR3 RUFY4 OTUD3 XKR9 LACTB2 NTNG1 GNAI2 G3BP1 STAM2 RPL10A NECTIN2 VPS18 PCDHB8 C1RL SPDYE6 FREM2 DHRS4 PCDHB3 GRN NEDD4L BDNF
WDR38 NCOA7 ANKRD53 SF3A2 PLEKHJ1 GSE1 NUTM1 NOP10 NBPF10 ARPC3 RHOF CA11 PTDSS2 PSMC3IP PARM1 MUCL1 CDH24 SLC25A45 ST8SIA1 SAXO1 RRAGA PCDHA10 RND3 SLC38A9 ZBBX
SPATS2L SIRT5 NFKB2 SACK1D UTP6 KATNBL1 ASF1A TPR ODR4 MB SPEF1 ITFG2 RPS29 CDK14 MORF4L2 PGAP2 GPR142 SPEF2 SOCS2 INKA2 DDX20 UBE2L6 CSNK1G1 MTERF1 CHCHD5
ARK2N ACKR3 MDP1 PCBP2 MARS1 ARHGAP9 RSPH4A SBNO1 ODAD1 RINT1 TPK1 PCNA CDS2 SPDYE2B SPDYE2 DSEL CD164 ZNF3 COL23A1 CLU IDE CCDC144A EIF2S1 ATP6V1D ARRB2
CFAP299 COPZ1 THBS1 RPL27 NHEJ1 PSMD1 LMTK2 PDE5A AP3M2 STK10 NDUFA6 CREB5 RYR2 FSIP2 ALCAM INTS7 DTL OLIG2 NPY4R2 DSCAML1 DLL3 TTL HAUS7 THBS3 DLG2
C6orf89 CACYBP DTWD2 CTNNA3 LKAAEAR1 CHD9 KAT8 UTP3 ADA RPL38 ABR THAP10 LRRC49 IRF9 MYLK4 POU2F2 RIGI CARMIL2 TNK2 GOSR1 MC3R ARL4A ASMTL ABCB5 RGL2
GBA1 SPEG PRSS35 RRN3 F5 TRIP10 HOOK2 GPR108 GABBR1 CIART TBC1D4 RFPL3 MC5R CEP162 ARL14EPL NPDC1 IGSF9 GPN3 FAM216A DECR1 ADRB3 RASGRP2 SPTB CBLN2 TPD52L1
NEDD4 LOX ZNF25 POLR2C PCDHA8 PPIL4 VCF2 RRH NRXN2 H2AZ1 GALNT12 RPL36 PRMT1 SERTAD3 PCDHGB2 NRN1L NOL11 GLIPR1L1 ARL2 METAP1 NAT1 NADK2 LANCL3 CLEC12B ASF1B
ECI1 LOC112694756 ZNF268 OR2L13 RNF146 ARHGAP27 GORASP2 PPT2 ZNF511 TUBGCP2 RGS20 ALDH3B1 RPL32 NDUFAF6 EDAR TBX6 SLC9A4 PXN CTSO LPAR1 EIF2S3 CCDC83 ZNF341 TRPC4 ADGRL2
WNT2B ZNRF1 MND1 KMO EID2 PPHLN1 PSMC4 CEP120 SDC4 GDPD1 CYP19A1 GHR CHMP7 PCNP EFNA4 ROR1 MIS18BP1 DDX21 AJUBA RSKR ZNF34 TMSB15A MGAT4B LRRD1 CFAP52
ACHE TGM2 APOL2 TPM4 GPR160 GMIP FBXO34 FMNL3 PCDHGA6 NR4A1 TEDC1 PYROXD1 NUDT8 B4GALT3 ESAM NCEH1 FGF7 TPD52L2 SLC26A6 RAB5IF TSEN54 LMO1 CASKIN2 TOMM40L CA2
IL12A BECN1 ABCA2 RPP25L CDH23 LIMS1 SLC52A3 LRP10 GLIPR1L2 IL1RAPL2 POMK ZNF829 ZNF568 ATP2B4 SH3GLB1 LSM5 ATP7A SECISBP2 PPP5C CHCHD10 SETBP1 RARS1 POLG2 CYREN IL20
NEMF DSN1 N4BP2L2 GIMD1 PXDNL NTM PRICKLE1 PANK2 CRYBG1 PCDHA4 GPR137 FLT3LG DUSP1 SFMBT2 RAMP1 ZNF786 ERMN B3GAT2 SPOCK1 IFT22 TBC1D21 ZFP14 SDF2L1 RPRM GINM1
GGTA1 SLC35B1 NLGN1 HIF1AN ZNF639 PLK3 FRA10AC1 OIP5 NUSAP1 C1QTNF6 EEF1AKMT4-ECE2 EEF1AKMT4 DNAH2 ALG3 ZGPAT SPAG1 ARFRP1 UBE2F ZNF763 MRPL17 ADAM15 TYW3 CRYZ POP7 COPS7B
CAPN1 USO1 RPGR USH1G OTOP2 SYT12 DDAH2 ABT1 TNNI2 ESR2 LRRC71 KCNJ6 TMEM267 ZNF282 PLA2G10 GUCY1A2 TLR6 IL12B TTC21B HEBP2 H2AZ2 CLSTN2 AARS2 UBA5 ACAD11
DUSP23 ECT2 PRMT3 ERCC4 VPS33A ELK4 DRC2 BTBD17 ZNF274 OXTR NGDN ZCCHC18 CASP7 BNIP1 ASB6 PHLPP1 KCNH4 HBQ1 FOXS1 FIS1 FHOD3 C11orf86 LSR NOB1 NFATC4
KLHL3 ABCB8 IL6R FAM156A YWHAG SRGAP1 SIRT4 PIP5K1C UBR7 GON7 USP7 B3GALNT2 FKBP8 GTPBP3 SLC25A51 CLPB SLC18B1 SOCS3 RPLP0 LOC100509620 JAG1 UNC5CL HDAC10 VMO1 ATXN3
MTFMT RPP14 HTD2 RBBP5 PAXBP1 DMTN DEPTOR CPNE4 RGS4 UST PCDHA3 LPAR3 CCDC59 SMIM5 HOXB13 GPER1 FGF19 CEACAM1 GALNTL5 RAD51D TAF7 NLE1 VPS36 ABHD17A BICD2

Factor: ZNF654 (zinc finger protein 654)
